PBX3 (PBX homeobox 3)
Homo sapiens, TransmiR v3, ChIP-seq

Level 1: binding at a predicted promoter (234):
hsa-mir-7844, hsa-mir-4755, hsa-mir-3928, hsa-mir-1284, hsa-mir-3193, hsa-mir-3179-3, hsa-mir-4668, hsa-mir-342, hsa-mir-3178, hsa-mir-6505, hsa-mir-12118, hsa-mir-30b, hsa-mir-9718, hsa-mir-4496, hsa-mir-4289, hsa-mir-4420, hsa-mir-3688-2, hsa-mir-1910, hsa-mir-3171, hsa-mir-10398, hsa-mir-582, hsa-mir-29b-2, hsa-mir-1245b, hsa-mir-1302-3, hsa-mir-548f-5,
hsa-mir-4999, hsa-mir-1258, hsa-mir-125b-1, hsa-mir-16-1, hsa-mir-4463, hsa-mir-3142, hsa-mir-222, hsa-mir-4697, hsa-mir-219a-1, hsa-mir-4465, hsa-mir-6745, hsa-mir-1255b-2, hsa-mir-9986, hsa-mir-130b, hsa-mir-3648-2, hsa-mir-4750, hsa-mir-6859-2, hsa-mir-10396a, hsa-mir-649, hsa-mir-6809, hsa-mir-3613, hsa-mir-3606, hsa-mir-6788, hsa-mir-4710, hsa-mir-548s,
hsa-mir-24-2, hsa-mir-6716, hsa-mir-6882, hsa-mir-6730, hsa-mir-4672, hsa-mir-548aa-2, hsa-mir-3605, hsa-mir-6800, hsa-mir-554, hsa-mir-6782, hsa-mir-640, hsa-mir-3661, hsa-mir-3610, hsa-mir-4706, hsa-mir-549a, hsa-mir-6131, hsa-mir-146b, hsa-mir-1302-5, hsa-mir-3179-2, hsa-mir-149, hsa-mir-6889, hsa-mir-8071-1, hsa-mir-548f-3, hsa-mir-10526, hsa-mir-10400,
hsa-mir-365b, hsa-mir-6806, hsa-mir-3188, hsa-mir-10395, hsa-mir-6797, hsa-mir-548e, hsa-mir-2278, hsa-mir-3919, hsa-mir-6883, hsa-mir-4725, hsa-mir-3155a, hsa-mir-1289-1, hsa-mir-6796, hsa-mir-2116, hsa-mir-1273h, hsa-mir-4260, hsa-mir-6077, hsa-mir-3926-2, hsa-mir-7151, hsa-mir-15a, hsa-mir-4712, hsa-mir-3678, hsa-mir-6876, hsa-mir-6843, hsa-mir-466,
hsa-mir-3183, hsa-mir-3176, hsa-mir-4648, hsa-mir-3619, hsa-mir-146a, hsa-mir-4733, hsa-mir-12133, hsa-mir-4504, hsa-mir-6754, hsa-mir-642a, hsa-mir-3921, hsa-mir-8067, hsa-mir-6810, hsa-mir-320b-2, hsa-mir-4794, hsa-mir-345, hsa-mir-642b, hsa-mir-5587, hsa-mir-6814, hsa-mir-659, hsa-mir-603, hsa-mir-4751, hsa-mir-3159, hsa-mir-568, hsa-mir-339,
hsa-mir-7702, hsa-mir-9898, hsa-mir-5584, hsa-mir-6513, hsa-mir-4674, hsa-mir-7850, hsa-mir-1538, hsa-mir-4763, hsa-mir-4633, hsa-mir-4782, hsa-mir-5197, hsa-mir-3124, hsa-mir-564, hsa-mir-3140, hsa-mir-24-1, hsa-mir-4793, hsa-mir-29c, hsa-mir-221, hsa-mir-619, hsa-mir-129-2, hsa-mir-3614, hsa-let-7b, hsa-mir-12128, hsa-mir-5693, hsa-mir-4439,
hsa-mir-584, hsa-mir-6755, hsa-mir-23a, hsa-mir-802, hsa-mir-4516, hsa-mir-625, hsa-mir-759, hsa-mir-4442, hsa-mir-27a, hsa-mir-1913, hsa-mir-4640, hsa-mir-1231, hsa-mir-6773, hsa-mir-651, hsa-mir-4688, hsa-mir-6510, hsa-mir-548u, hsa-mir-6751, hsa-mir-12136, hsa-mir-218-1, hsa-mir-301b, hsa-mir-4756, hsa-mir-3148, hsa-mir-4650-2, hsa-mir-6752,
hsa-mir-7156, hsa-mir-5191, hsa-mir-211, hsa-mir-28, hsa-mir-4280, hsa-mir-5087, hsa-mir-1245a, hsa-mir-7159, hsa-mir-8063, hsa-mir-5787, hsa-mir-6512, hsa-mir-6842, hsa-mir-3650, hsa-mir-6132, hsa-mir-12122, hsa-mir-639, hsa-mir-23b, hsa-mir-3942, hsa-mir-335, hsa-mir-6529, hsa-mir-661, hsa-mir-4329, hsa-mir-27b, hsa-mir-3668, hsa-mir-548aj-1,
hsa-mir-4730, hsa-mir-491, hsa-mir-1305, hsa-mir-563, hsa-mir-1226, hsa-mir-3686, hsa-mir-30d, hsa-let-7a-3, hsa-mir-1293, hsa-mir-5188, hsa-mir-4746, hsa-mir-1302-2, hsa-mir-6871, hsa-mir-8485, hsa-mir-6853, hsa-mir-3660, hsa-mir-1302-10, hsa-mir-151a, hsa-mir-5092, hsa-mir-4757, hsa-mir-3145, hsa-mir-30c-1, hsa-mir-3179-4, hsa-mir-486-1, hsa-mir-670,
hsa-mir-629, hsa-mir-4803, hsa-mir-4492, hsa-mir-3915, hsa-mir-6081, hsa-mir-6090, hsa-mir-30e, hsa-mir-6829, hsa-mir-711

Level 2: binding at a promoter supported by high-throughput data (233):
hsa-let-7a-1, hsa-let-7a-2, hsa-let-7d, hsa-let-7f-1, hsa-mir-100, hsa-mir-103a-2, hsa-mir-106b, hsa-mir-1178, hsa-mir-1183, hsa-mir-1236, hsa-mir-1243, hsa-mir-1244-1, hsa-mir-1248, hsa-mir-1252, hsa-mir-1255a, hsa-mir-1270, hsa-mir-1273d, hsa-mir-1276, hsa-mir-1278, hsa-mir-128-1, hsa-mir-1291, hsa-mir-1296, hsa-mir-1302-11, hsa-mir-1306, hsa-mir-1307,
hsa-mir-148b, hsa-mir-150, hsa-mir-1539, hsa-mir-17, hsa-mir-181a-1, hsa-mir-181a-2, hsa-mir-181b-1, hsa-mir-181b-2, hsa-mir-185, hsa-mir-18a, hsa-mir-1914, hsa-mir-199a-2, hsa-mir-19a, hsa-mir-19b-1, hsa-mir-20a, hsa-mir-21, hsa-mir-214, hsa-mir-218-2, hsa-mir-22, hsa-mir-2467, hsa-mir-25, hsa-mir-296, hsa-mir-298, hsa-mir-301a, hsa-mir-3064,
hsa-mir-30a, hsa-mir-30c-2, hsa-mir-3115, hsa-mir-3125, hsa-mir-3133, hsa-mir-3134, hsa-mir-3146, hsa-mir-3152, hsa-mir-3157, hsa-mir-3162, hsa-mir-3163, hsa-mir-3175, hsa-mir-3177, hsa-mir-3181, hsa-mir-3198-2, hsa-mir-32, hsa-mir-320a, hsa-mir-320e, hsa-mir-324, hsa-mir-34a, hsa-mir-3611, hsa-mir-3618, hsa-mir-3651, hsa-mir-3654, hsa-mir-3659,
hsa-mir-3909, hsa-mir-3916, hsa-mir-3940, hsa-mir-4281, hsa-mir-4312, hsa-mir-4421, hsa-mir-4423, hsa-mir-4435-1, hsa-mir-4435-2, hsa-mir-4440, hsa-mir-4441, hsa-mir-4444-1, hsa-mir-4448, hsa-mir-4452, hsa-mir-4458, hsa-mir-4459, hsa-mir-4470, hsa-mir-4479, hsa-mir-4485, hsa-mir-4506, hsa-mir-4511, hsa-mir-4512, hsa-mir-4517, hsa-mir-4518, hsa-mir-4523,
hsa-mir-4525, hsa-mir-454, hsa-mir-4639, hsa-mir-4651, hsa-mir-4673, hsa-mir-4676, hsa-mir-4690, hsa-mir-4691, hsa-mir-4721, hsa-mir-4723, hsa-mir-4727, hsa-mir-4729, hsa-mir-4745, hsa-mir-4748, hsa-mir-4762, hsa-mir-4769, hsa-mir-4774, hsa-mir-4796, hsa-mir-4800, hsa-mir-4804, hsa-mir-5009, hsa-mir-5047, hsa-mir-5088, hsa-mir-5091, hsa-mir-5094,
hsa-mir-5187, hsa-mir-548ao, hsa-mir-548aw, hsa-mir-548bb, hsa-mir-548d-1, hsa-mir-548h-3, hsa-mir-548p, hsa-mir-550a-1, hsa-mir-558, hsa-mir-5682, hsa-mir-5688, hsa-mir-569, hsa-mir-5690, hsa-mir-5695, hsa-mir-5702, hsa-mir-5706, hsa-mir-571, hsa-mir-581, hsa-mir-585, hsa-mir-604, hsa-mir-6079, hsa-mir-612, hsa-mir-6125, hsa-mir-613, hsa-mir-616,
hsa-mir-627, hsa-mir-636, hsa-mir-637, hsa-mir-638, hsa-mir-643, hsa-mir-647, hsa-mir-648, hsa-mir-6500, hsa-mir-6514, hsa-mir-6515, hsa-mir-6516, hsa-mir-658, hsa-mir-671, hsa-mir-6719, hsa-mir-6721, hsa-mir-6728, hsa-mir-6729, hsa-mir-6731, hsa-mir-6735, hsa-mir-6737, hsa-mir-6739, hsa-mir-6747, hsa-mir-6748, hsa-mir-6749, hsa-mir-6750,
hsa-mir-676, hsa-mir-6762, hsa-mir-6765, hsa-mir-6769a, hsa-mir-6774, hsa-mir-6785, hsa-mir-6786, hsa-mir-6791, hsa-mir-6793, hsa-mir-6798, hsa-mir-6799, hsa-mir-6801, hsa-mir-6802, hsa-mir-6803, hsa-mir-6804, hsa-mir-6816, hsa-mir-6817, hsa-mir-6819, hsa-mir-6821, hsa-mir-6823, hsa-mir-6824, hsa-mir-6827, hsa-mir-6831, hsa-mir-6833, hsa-mir-6835,
hsa-mir-6837, hsa-mir-6839, hsa-mir-6840, hsa-mir-6848, hsa-mir-6854, hsa-mir-6855, hsa-mir-6856, hsa-mir-6859-1, hsa-mir-6859-3, hsa-mir-6869, hsa-mir-6878, hsa-mir-6881, hsa-mir-6894, hsa-mir-6895, hsa-mir-7-1, hsa-mir-7113, hsa-mir-761, hsa-mir-769, hsa-mir-7706, hsa-mir-8066, hsa-mir-8082, hsa-mir-8086, hsa-mir-887, hsa-mir-92a-1, hsa-mir-92b,
hsa-mir-93, hsa-mir-937, hsa-mir-938, hsa-mir-941-1, hsa-mir-941-2, hsa-mir-941-3, hsa-mir-941-4, hsa-mir-941-5
